Organism: Caenorhabditis elegans
Source: WormEnrichr library GO Cellular Component AutoRIF
Set type: genes linked to the term through PubMed papers that mention both

Genes (194):
ags-3, air-1, air-2, ajm-1, anc-1, ani-1, apc-1, apr-1, aspm-1, baf-1, bir-1, bmk-1, bub-1, cccp-1, ccep-290, ccr-4, cdc-42, cdc-48.1, cdc-48.2, cdk-1, cdk-11.1, cdk-2, ced-10, ced-2, cgh-1,
cki-2, cls-2, cls-3, cmd-1, csc-1, csnk-1, cul-2, cul-3, cyb-3, czw-1, daf-18, dlg-1, dli-1, dnc-1, dnc-2, dog-1, dyn-1, dyrb-1, ect-2, egl-13, egl-44, egl-46, emb-1, emb-27, emb-30,
emr-1, F46C5.9, fzy-1, gld-2, goa-1, gpa-16, gpb-1, gpr-1, gpr-2, gsk-3, gsp-1, gsp-2, hal-3, ham-1, hcp-3, hecd-1, him-10, him-3, him-8, icp-1, ify-1, ima-2, ipla-1, kca-1, kin-19,
klc-1, klp-15, klp-16, klp-17, klp-18, klp-19, klp-7, lem-2, let-711, let-92, let-99, lfi-1, lig-4, lin-14, lin-23, lin-28, lin-41, lin-5, lis-1, lit-1, lmn-1, mat-3, math-33, mbk-2, mdf-1,
mdf-2, meg-1, mei-1, mei-2, mel-26, mel-28, mes-1, mesp-1, mex-5, mex-6, mig-5, moe-3, mom-5, mop-25.2, nmy-2, npp-1, npp-11, npp-13, npp-15, npp-3, npp-4, oma-1, oma-2, ostd-1, paa-1,
par-1, par-3, par-6, pie-1, pig-1, pkc-3, plk-1, pop-1, ppfr-1, ppfr-4, pph-4.1, pph-6, ppk-1, prom-1, ran-1, rfl-1, rho-1, rnf-1, rsa-1, rsa-2, sad-1, san-1, saps-1, sas-1, sas-4,
sas-5, sas-6, sdn-1, sds-22, sep-1, sfa-1, spd-1, spd-2, spd-3, spd-5, spe-11, spn-4, spo-11, src-1, strd-1, such-1, sun-1, sur-6, syp-2, szy-2, szy-20, T16G12.1, tac-1, tba-1, tba-2,
tbb-1, tbb-2, tcc-1, top-2, tpxl-1, txdc-9, txl-1, ubxn-2, unc-116, unc-75, unc-84, usp-46, wee-1.3, wrm-1, zen-4, zyg-1, zyg-12, zyg-8, zyg-9

Gene set: meiotic spindle (GO:0072687)
